DISEASES Text-mining Gene-Disease Association Evidence Scores
Organism: Homo sapiens
Source: Harmonizome
gene-disease co-occurrence scores from text-mining biomedical abstracts

toxicodendron dermatitis: ICAM1, CXCL8, IL2
atrophic glossitis: THEM5, HSPB7, HLA-A, NDUFA5, HLA-DQB3, HLA-C
accommodative spasm: AAAS, BCHE
tactile agnosia: COPS2, NUMB, SACS
  An agnosia that is a loss of the ability to recognize or identify objects by touch alone. (Human Disease Ontology, DOID_0060151)
eye carcinoma: CAT, IL2, SOD2
  An ocular cancer that has_material_basis_in abnormally proliferating cells, derives_from epithelial cells and arises_from the tissues that cover structures located_in the eye. (Human Disease Ontology, DOID_295)
malignant acrospiroma: CLEC2A, KRT5, TP53
exophthalmic ophthalmoplegia: POMC
scrotal carcinoma: CDKN2B, EGFR, TP53
subglottis carcinoma: PIDD1, ZNF135
lung meningioma: GRP, NCAM1, ENO2, PGR, CD34, NF2
jejunal cancer: WRN, CDX2, KRT20, KRT7, SMUG1, SST
familial glomangioma: GLMN, FGF2
conventional angiosarcoma: F8, HBA1, HBA2, CD34
anodontia: PAX9, AXIN2, MSX1
mediastinal lipomatosis: POMC
uterine inversion: FEZF1, FEZF2, MIXL1, CSF1R, MITF, F7
acute tympanitis: HSF4
early yaws: CD22, CD79A
  A yaws that results in initial papule at the site of entry of bacteria. Without treatment, this is followed by disseminated skin lesions over the body. Bone pain and bone lesions may also occur. (Human Disease Ontology, DOID_10568)
bladder sarcoma: FLI1, CD99
  A sarcoma and malignant neoplasm of urinary bladder that is located_in the bladder. (Human Disease Ontology, DOID_11812)
submandibular adenitis: ALPG, ALPP, ALPL
cutaneous ganglioneuroma: S100A6, MITF, NCAM1, ENO2, SYP
spastic ectropion: LAX1
retina lymphoma: MPO, CD34
prostate calculus: HGD, HPD
gastric teratoma: AFP
loeffler endocarditis: RNASE3, FIP1L1, ETV6, PDGFRA, IL5
  A restrictive cardiomyopathy that affects the endocardium and occurs with white blood cell proliferation, specifically of eosinophils. (Human Disease Ontology, DOID_396)
pulsating exophthalmos: PITX1, NF1
tuberculous epididymitis: ZNF77, AVP, AFP, KLK3, POMC
  An urogenital tuberculosis that is located_in epididymis, has_symptom pain and has_symptom scrotal swelling. (Human Disease Ontology, DOID_1251)
cicatricial entropion: DNAJC15, GPR148, CD79A
ventilation pneumonitis: CD4
  An extrinsic allergic alveolitis caused by inhalation of antigens from thermophilic actinomycetes species growing in air conditioners and humidifiers. Fungi like Aureobasidium sp and Candida albicans that survive in the contaminated water in humidifiers and air conditioners are also known to cause the disease. (Human Disease Ontology, DOID_11289)
